Transcription factor: NKX1-1 (NK1 homeobox 1)
Species: Homo sapiens
Database: ChEA3 tissue library, lung
Content: genes co-expressed with the factor in samples of this tissue

Co-expressed genes (300):
AC007967.2 AP006288.1 CTD-2533K21.2 RP5-1068H6.1 ELK1P1 GS1-388B5.8 RP6-24A23.6 KERA RP11-20I6.1 OR2AS1P OR2T1 AC005034.2 OR2T4 PHB1P14 TMEM202 BHLHE23 OFD1P15Y AC010731.6 RPL36AP35 NDUFS5P2 MTCO3P10 GUSBP12 MTCO2P4 RP11-472E5.3 RP11-321L2.3
TUBB1P2 C2orf69P2 OR5S1P RP11-1217F2.21 IRS4 AC171558.1 RP11-145O15.2 CCDC182 AC004006.2 RP11-321E2.9 GCG GJA1 OR8B3 TP53TG3GP RP11-1114A5.6 OR10AC1 PAX6 OR4R3P RP11-1217F2.20 RP11-224O19.4 GM2AP2 RP11-268I9.4 VN1R33P DEFB106A OR4A48P
RP11-1H8.6 MTCYBP1 TTC39CP1 RP11-1217F2.19 AGGF1P6 OR5H14 CTD-2319I12.9 PRPF19P1 CTA-292E10.7 RP11-583F24.6 RP11-68E19.1 RP11-472G23.3 NDUFS5P3 CTC-457E21.10 MTND6P25 IL6RP1 XXYAC-YM21GA2.1 OR2AT2P RPL7AP69 DPM1 VN1R17P TMEM170B GLOD5 GDF2 C20orf173
RP11-807E13.2 SLC7A10 AC012493.1 EIF5P2 RP11-146P2.1 FGF4 AC005008.3 FOXE3 GS1-600G8.4 OR51H2P AP001342.1 OR6C4 RP11-178C3.7 RP11-216P16.6 OR7E21P PRSS50 EMP1 PI15 TRBV26OR9-2 CDRT15L2 DNAJC19P1 BRIX1P1 RHAG PABPC1P5 RP5-1025A1.2
C2orf69P3 RARRES2P5 MAPKAPK5P1 ZNF317P1 OR1B1 RP11-321E2.10 FZD8 NPVF DPPA2 RP11-448N11.1 RP11-47G4.1 MTCYBP5 RP11-688D15.2 AQP7P1 RP11-447G11.1 RP11-702C7.1 CH507-154B10.3 RP11-373D7.1 CPT1A KRTAP15-1 OR2A25 OTOP1 MTND1P4 RP11-1217F2.17 KRTAP8-2P
PTH RP11-587P21.1 RP11-218D6.3 RP11-72M10.2 RP11-1217F2.18 ALX1 OR52E8 TUBB8P8 AC108925.1 RP11-93K22.7 LA16C-349E11.1 THUMPD1P1 AC123900.2 TSEN15P3 CHD5 PGGT1BP2 RP11-556G22.1 SYF2P1 MKRN9P MBD3L5 SALL4 AC010655.1 SEPTIN14P4 OR6D1P AP000435.3
RP11-73B8.3 AP000647.3 CTB-31C7.3 MEIS2 RBM22P3 TENM3 MTCO3P41 OR9A3P EXOGP1 UBE2Q2P4Y UBE2Q2P5Y HMX1 PPP6R3 RP11-65B23.5 CHST8 RP11-480D4.5 UNC5D CTA-21C21.1 AC079907.1 RAPGEF2 RP11-248E9.4 WBP1LP3 MKNK2P1 ELFN1 RP11-89B16.2
DUX4L1 DUX4L2 DUX4L3 DUX4L5 DUX4L6 HJV AP000351.1 ARAFP1 RP11-432M8.20 LL22NC03-23C6.15 RP11-485B17.9 RP11-643N23.2 PDZRN4 ATP6V1G1P2 CTD-2345H1.1 BNIP3P31 RP11-63N3.2 IGLVVI-25-1 BECN2 KMT5B RP11-90P16.2 MTCYBP9 ZNF729 RP11-109N23.1 MTCO3P4
SSU72L4 RP11-17E15.1 NDUFB4P4 AC010086.5 AC008834.2 CTC-459F4.8 IGLVI-42 RP11-485B17.12 KRTAP9-10P RP11-435I10.6 RP1-60G11.1 RP11-863N1.4 IGLV3-31 USP9YP17 FXYD6P3 RP4-655L22.5 RP11-160K17.1 CTD-2526L21.2 TSPY16P RP11-373F14.1 USP9YP24 RP11-441G8.1 CTD-3216D2.4 RP11-564H18.1 CH17-184J24.5
AC005042.1 AC006499.9 AC008622.1 AC008641.1 AC011380.1 AC012363.1 AC015818.6 AC016734.1 AC018902.1 AC022210.1 AC026449.1 AC055866.1 AC063956.1 AC063956.2 AC069499.1 AC073130.2 AC104581.1 AC105009.1 AL049872.1 AL135842.1 AL138751.1 AL158839.1 AL356135.1 AP001888.1 CH17-184J24.2
CH17-184J24.3 CH17-184J24.4 CH17-220P3.1 CH17-220P3.2 CH17-220P3.3 CR759815.1 CR847794.1 GU182354.3 GU182354.5 GU182358.3 IGHD1-1 IGHD1-14 IGHD1-20 IGHD1-26 IGHD1-7 IGHD1OR15-1A IGHD1OR15-1B IGHD2-21 IGHD4-11 IGHD4-17 IGHD4-23 IGHD4-4 IGHD4OR15-4A IGHD4OR15-4B IGHD5-12
IGHD5-18 IGHD5-24 IGHD5-5 IGHD5OR15-5A IGHD5OR15-5B IGHD6-13 IGHD6-19 IGHD6-25 IGHD6-6 IGHD7-27 IGHVIII-22-2 NMTRS-TGA3-1 RP1-66C13.2 RP11-1437A8.2 RP11-145M9.2 RP11-147B8.3 RP11-157B13.10 RP11-23E10.5 RP11-324E6.8 RP11-453N3.7 RP11-467N20.8 RP11-468N14.8 RP6-166C19.17 RP6-166C19.18 RP6-166C19.20
